microRNA set: venous endothelial cell differentiation (GO:0060843)
Species: Rattus norvegicus
Database: miEAA, GO Annotations indirect mature

microRNAs (2):
- rno-miR-34a-3p
- rno-miR-34a-5p
